positive regulation of termination of RNA polymerase II transcription
Sus scrofa, Gene Ontology annotations

Any process that activates or increases the frequency, rate or extent of termination of RNA polymerase II transcription.

Identifier: GO:1904595
Synonyms: positive regulation of RNA 3'-end formation by RNA polymerase II; positive regulation of RNA polymerase II transcription termination; positive regulation of transcription termination from Pol II promoter; positive regulation of transcription termination from RNA polymerase II promoter; up regulation of RNA 3'-end formation by RNA polymerase II; up regulation of RNA polymerase II transcription termination
Parent terms: is a positive regulation of termination of DNA-templated transcription; is a regulation of termination of RNA polymerase II transcription
Regulates: positively regulates termination of RNA polymerase II transcription
Child terms with annotated genes: positive regulation of termination of RNA polymerase II transcription, poly(A)-coupled (3)
Aspect: biological process
Evidence codes: IEA electronic annotation; ISS sequence or structural similarity

Genes annotated directly (1):
- WNK1 (WNK lysine deficient protein kinase 1): involved in, IEA; ISS

Further genes annotated to more specific terms (3):
- PRR3 (proline rich 3)
- SETX (senataxin)
- PPP1R10 (protein phosphatase 1 regulatory subunit 10)
